# MP_ABNORMAL_DORSAL_ROOT_GANGLION_MORPHOLOGY

Organism: Mus musculus
Source: MSigDB 2026.2.Mm, Mammalian Phenotype Ontology

any structural anomaly of a group of sensory nerve cell bodies located on the dorsal spinal roots within the vertebral column

Members (104):
Cited2, Ntrk3, Ntrk1, Mesp2, Vcl, Kmt2a, Nrarp, Uncx, Tulp3, Rap1gds1, Osm, Erbb2, Pdpk1, Gt(ROSA)26Sor, Noto, Fkbp8, Zfp106, Tcof1, Sox10, Nsun2, Erbb3, Polb, Ngfr, Lifr, Bdnf,
Nrp1, Cd86, Lrp6, Bax, Chtop, Vac14, Ngf, Gdap1, Lfng, Gdnf, Nmnat2, Msgn1, Islr2, Cacna1s, Traf4, Prdm12, Hoxb8, Hrk, Ndn, Pmp22, Avil, Dynlrb1, Dst, Nrg1, Sema3a,
Numb, Zic2, Egfr, Crim1, Runx3, Ntf3, Gas2l2, Egr3, Galr2, Map3k12, Rb1, Npr2, Trp53bp2, Psph, Slc45a4, Dll3, Lemd2, Pou4f1, Uchl3, Sh3pxd2a, Rab23, Bcl2, 4933434E20Rik, Gal, Camsap3,
Ntf5, Hoxb13, Gabbr1, Pikfyve, Uchl1, Shc2, Pax3, Abcd2, Neurog2, Ntrk2, H13, Rpgrip1l, Trappc9, Dock3, Psen1, Gdf15, Tbx18, Slk, Nefl, Lgals1, Olig2, Mycn, Elp1, Etv1, Glrb,
Gbx1, Psap, Dll1, Vps54

Exact source: MP:0000961
